Pathway: pyruvate metabolic pathway
Species: Rattus norvegicus
Database: Rat Genome Database Pathway Ontology annotations
Description: Those metabolic reactions involved in the synthesis, utilization and/or degradation of pyruvate - a salt, ester, or anionic form of pyruvic acid. Pyruvate, which is the end-product of glycolysis, can be converted to lactate under anaerobic conditions, can be further oxidized via the Krebs or citrate cycle or can be converted back to glucose via gluconeogenesis.
Identifier: PW:0000043
Parent terms: is a carbohydrate metabolic pathway; is a glucose oxidation pathway
Evidence codes: IDA direct assay; IEA electronic annotation; ISO sequence orthology

Genes annotated directly (15):
- Pdk4 (pyruvate dehydrogenase kinase 4): ISO PMID:11795479; ISO PMID:17310282
- Pdp1 (pyruvate dehydrogenase phosphatase catalytic subunit 1): ISO PMID:17310282
- Pdhx (pyruvate dehydrogenase complex, component X): ISO PMID:11795479
- Dld (dihydrolipoamide dehydrogenase): IEA from KEGG; ISO from SMPDB; ISO PMID:11795479
- Grhpr (glyoxylate and hydroxypyruvate reductase): ISO from SMPDB
- Pdhb (pyruvate dehydrogenase E1 subunit beta): IEA from KEGG; ISO from SMPDB; ISO PMID:11795479
- Pdk2 (pyruvate dehydrogenase kinase 2): ISO PMID:11795479; ISO PMID:17310282
- Pdk1 (pyruvate dehydrogenase kinase 1): ISO PMID:11795479; ISO PMID:17310282
- Pdp2 (pyruvate dehydrogenase phosphatase catalytic subunit 2): ISO PMID:17310282
- Dlat (dihydrolipoamide S-acetyltransferase): IEA from KEGG; ISO from SMPDB; ISO PMID:11795479
- Pdk3 (pyruvate dehydrogenase kinase 3): ISO PMID:11795479; ISO PMID:17310282
- Pklr (pyruvate kinase L/R): IDA PMID:4273555; IEA from KEGG; ISO from SMPDB
- Pkm (pyruvate kinase M1/2): IDA PMID:4273555
- Pdha2 (pyruvate dehydrogenase E1 subunit alpha 2): IEA from KEGG; ISO PMID:11795479
- Pdha1 (pyruvate dehydrogenase E1 subunit alpha 1): IEA from KEGG; ISO from SMPDB; ISO PMID:11795479

Genes annotated directly: IEA from KEGG; ISO from SMPDB (15):
- Acot12 (acyl-CoA thioesterase 12)
- Acyp1 (acylphosphatase 1)
- Me1 (malic enzyme 1)
- Pck1 (phosphoenolpyruvate carboxykinase 1)
- Glo1 (glyoxalase 1)
- Mdh1 (malate dehydrogenase 1)
- Hagh (hydroxyacyl glutathione hydrolase)
- Acat1 (acetyl-CoA acetyltransferase 1)
- Ldhd (lactate dehydrogenase D)
- Pc (pyruvate carboxylase)
- Acaca (acetyl-CoA carboxylase alpha)
- Acss2 (acyl-CoA synthetase short-chain family member 2)
- Aldh2 (aldehyde dehydrogenase 2 family member)
- Akr1b1 (aldo-keto reductase family 1 member B1)
- Me2 (malic enzyme 2)

Genes annotated directly: IEA from KEGG (18):
- Aldh3a2 (aldehyde dehydrogenase 3 family, member A2)
- Mdh2 (malate dehydrogenase 2)
- Ldha (lactate dehydrogenase A)
- Aldh1a1 (aldehyde dehydrogenase 1 family, member A1)
- Ldhal1 (lactate dehydrogenase A like 1)
- Acyp2 (acylphosphatase 2)
- Aldh7a1 (aldehyde dehydrogenase 7 family, member A1)
- Ldhal6b (lactate dehydrogenase A-like 6B)
- Aldh1a7 (aldehyde dehydrogenase family 1, subfamily A7)
- Acat2 (acetyl-CoA acetyltransferase 2)
- Ldhc (lactate dehydrogenase C)
- Aldh9a1 (aldehyde dehydrogenase 9 family, member A1)
- Acss1 (acyl-CoA synthetase short-chain family member 1)
- Acacb (acetyl-CoA carboxylase beta)
- Pck2 (phosphoenolpyruvate carboxykinase 2 (mitochondrial))
- Ldhb (lactate dehydrogenase B)
- Aldh1b1 (aldehyde dehydrogenase 1 family, member B1)
- Me3 (malic enzyme 3)
